Organism: Mus musculus
Source: Enrichr library Allen Brain Atlas 10x scRNA 2021
Set type: marker genes of a cell type
Resource: https://portal.brain-map.org/

Up-regulated or higher (53):
Adcyap1r1, Akap5, Ankrd44, Arhgap6, Arl5a, Asxl3, Bcl9, Ccdc174, Cd99l2, Csdc2, Daam1, Dtd1, Dusp26, Eef1e1, Fam3c, Frmpd3, Gab2, Glce, Gm1604a, Gm16083, Gm17276, Gnai2, Gpr83, Gsdme, Ifitm10,
Immp2l, Laptm4b, Lurap1l, Fez1, Macroh2a1, Man2a2, Mirg, Nrip1, Nudc, Pgap1, Pithd1, Pygo1, Rab39a, Retreg1, Rims4, Sema3a, Slc9a6, Smc2, Sptb, St8sia1, Tex9, Tmem126a, Triqk, Ttc9, Ugdh,
Vat1l, Vstm5, Zfp428

Down-regulated or lower (19):
Arpp21 Baiap2 Csmd3 Dab1 Elmod1 Fam81a Fry Lrp1b Lrrc4c Lrrtm3 Msra Ncam2 Nefl Olfm1 Pcdh7 Rapgef5 Sgcz Sphkap Sv2b

Set: Mouse 88 Sst
